Organism: Caenorhabditis elegans
Source: Gene Ontology annotations
Aspect: cellular component
Evidence codes: IBA biological aspect of ancestor; IEA electronic annotation

Genes annotated directly (4):
- micu-3 (EF-hand domain-containing protein): part of, IBA
- micu-1 (Calcium uptake protein 1 homolog, mitochondrial): part of, IBA
- mcu-1 (Calcium uniporter protein, mitochondrial): part of, IBA
- emre-1 (Essential MCU regulator, mitochondrial): part of, IEA; IBA

GO term: uniplex complex
A calcium channel complex in the mitochondrial inner membrane capable of highly-selective calcium channel activity. Its components include the EF-hand-containing proteins mitochondrial calcium uptake 1 (MICU1) and MICU2, the pore-forming subunit mitochondrial calcium uniporter (MCU) and its paralog MCUb, and the MCU regulator EMRE.
Identifier: GO:1990246
Synonyms: mitochondrial uniporter complex; mitochondrial uniporter holocomplex
Parent terms: is a calcium channel complex; is a inner mitochondrial membrane protein complex
